GO term: alpha-1,4-mannosyltransferase activity
Species: Gallus gallus
Database: Gene Ontology annotations
Description: Catalysis of the transfer of a mannose residue to an oligosaccharide, forming an alpha-(1->4) linkage.
Identifier: GO:0051751
Parent terms: is a mannosyltransferase activity
Child terms with annotated genes: dol-P-Man:GlcN-acyl-PI alpha-1,4-mannosyltransferase activity (1)
Aspect: molecular function
Evidence codes: IEA electronic annotation

Genes annotated directly (1):
- PIGM (phosphatidylinositol glycan anchor biosynthesis class M): enables, IEA
